GO term: guanine deaminase activity
Species: Sus scrofa
Database: Gene Ontology annotations
Description: Catalysis of the reaction: guanine + H2O + H+ = xanthine + NH4+.
Identifier: GO:0008892
Parent terms: is a hydrolase activity, acting on carbon-nitrogen (but not peptide) bonds, in cyclic amidines; is a deaminase activity
Aspect: molecular function
Evidence codes: IBA biological aspect of ancestor; IEA electronic annotation

Genes annotated directly (1):
- GDA (guanine deaminase): enables, IEA; IBA
